Organism: Homo sapiens
Source: ChEA3 tissue library, ovary
Content: genes co-expressed with the factor in samples of this tissue

Co-expressed genes (300):
EP400, AHDC1, NCOR2, MAU2, PRR12, SETD1B, SBF1, KMT2D, SETD1A, HCFC1, RAI1, SKI, PCNX3, CTC1, UBAP2L, PLXNB2, RAPGEF1, ATP13A1, PRMT2IP, NEURL4, CLEC16A, MYO9B, BCL9L, GRK2, FCGR2A,
SCAND3, BRD1, CDC5L, MXD4, MLXIP, TMC5, CYBC1, GAA, CAMKK2, MEGF6, DENND4B, LZTR1, BRD4, MEF2D, SLC38A10, KDM4B, MAN2C1, ABCC1, ADGRA2, GAK, NOP56, KLF13, HERC2, ARID1A, SGSH,
ASPNAT, PKD1P6, CAMTA2, DAB2IP, ZNF75A, RNF44, PHRF1, ZZEF1, TESK1, RBM14-RBM4, ABCA2, PGAP6, KMT2B, MTCL2, CSNK1D, ULK1, TBC1D16, D2HGDH, LRP1, HDAC5, AC016739.2, STAB1, CROCC, CSKMT, NOTCH1,
NPHP4, TBCD, DGCR2, ZDHHC8, LEMD2, NISCH, TNK2, NFIC, SPHK2, SOX12, TMEM94, HNRNPA1L3, FBRS, PLXND1, DGKQ, WIZ, PLXNA1, PRKD2, CSK, ANAPC2, UBE2O, MAPK9, ZC3H4, RNPEPL1, PKD1P1,
CRTC1, EP300, PKN1, RGS12, PTOV1, CICP14, HES7, RP11-1212A22.1, TAF1D, OBSCN, MBD1, DOCK6, PLXNB1, UVSSA, SRRM2, TBC1D22A, TMEM127, VEGFB, EHMT1, UPF1, GIGYF1, WFS1, PARP10, FOXK1, MED16,
CDC42BPB, DNAJC5, ELL, RAB11B, LRP5, ANKS1A, ZMIZ1, NPEPL1, CTBP1, CASKIN2, LENG8, LAMB2, TTLL3, CRAMP1, FURIN, RHOH, MINK1, DMPK, DGKA, ARVCF, SPTBN2, SLC12A7, TYK2, AP3D1, PIGQ,
POM121, IFT140, BAIAP3, GTPBP1, PPP1R9B, CELSR1, ABTB1, AC127070.1, KLHL26, PACS2, MAP2K7, ZNF512B, GTF3C1, HDAC4, RNF31, ANKRD52, ZFTRAF1, VPS51, PRRC2B, MIB2, RXRA, MICALL2, CIAO3, BAZ2A, TRAPPC12,
HDAC10, MTRNR2L3, PTPN23, ZNF710, MLLT6, SIN3B, CHERP, TET3, FAAP100, KANSL1, SCAMP4, HTT, ARHGEF10L, SHANK3, SPON2, GGA2, CHFR, CPSF1, MYO15B, TBC1D17, JAG2, WASH6P, WDR24, MAN2B2, FASN,
LRP3, SNRNP200, RARA, CLPTM1, MRNIP, TTYH3, FHIP1B, FAM20C, ZNF618, GPR153, PNPLA6, FGFRL1, LTBP4, NOP9, LTBP3, DIP2A, AKT1, CCDC57, ARHGAP39, MNT, MEGF8, PRPF40B, SCAP, TMEM129, AMBRA1,
C19orf48P, REXO1, AKAP8L, RERE, SYNGAP1, IGF2, RALGDS, RHBDF1, SLC9A1, SGSM3, RPTOR, CNNM3, RP11-475C16.1, FBN3, SPEN, TNFRSF1A, RP5-877J2.1, ZBTB45, NLRC5, FBLN2, TYMP, LMF1, MN1, TRABD, GMPPB,
CLDN5, TECPR1, CLDN3, ATP2A3, ZNF142, STK11, INF2, TSC2, CABIN1, EFEMP2, CCDC88C, CTDP1, WDR90, DVL3, FBXL14, MECP2, SCNN1D, ENGASE, CTD-2192J16.24, PPL, ACTG2, CSNK1G2P1, FUS, MAST3, PLEKHM2,
DHX34, GGA1, MAP1S, ZNF324, WASH3P, OGFOD3, WNK2, PLEC, RP1-283E3.4, LETM1, MED25, ADCY7, CAPN10, WDR13, NPRL3, SH2B1, ZNF446, PPP1R37, STX4, MGAT4B, AKNA, TMEM8B, AC007192.4, DTX2P1, ATP13A2

Transcription factor: SRCAP (Snf2 related CREBBP activator protein)
